# Lung_Landi10_5genes

Organism: Homo sapiens
Source: GeneSigDB
Tissue: Lung
Study organism: Human
Platform: miRNA Array
Source paper: PMID 20068076, Table31

Table 3. Correlation between miRs differentiating adenocarcinoma from SQ and mRNA expression of predicted target genes

Genes (5):
MIR103A1, MIR107, MIR181A1, MIR191, MIRLET7B
